Relations of Saccharomyces cerevisiae RFT1 in curated interaction databases, through Pathway Commons

RFT1 interacts with CCR4 (BioGRID) [PMID 29158339]; IDI1 (IntAct/BioGRID) [PMID 18467557]; MCM6 (IntAct) [PMID 16554755].